axon
Gallus gallus, Gene Ontology annotations

The long process of a neuron that conducts nerve impulses, usually away from the cell body to the terminals and varicosities, which are sites of storage and release of neurotransmitter.

Identifier: GO:0030424
Parent terms: is a neuron projection
Child terms with annotated genes: axon hillock (3); C-fiber (1); cerebellar mossy fiber (2); climbing fiber (2); main axon (26); axonal spine (2); distal axon (119); axon cytoplasm (37); parallel fiber (1)
Aspect: cellular component
Evidence codes: IBA biological aspect of ancestor; IDA direct assay; IEA electronic annotation; ISS sequence or structural similarity

Genes annotated directly (24):
- CHRNB2 (cholinergic receptor nicotinic beta 2 subunit): located in, IDA (part of midbrain; part of diencephalic nucleus; part of neuropil) PMID:1578001
- EPHB2 (EPH receptor B2): located in, IEA; ISS
- MDGA1 (MAM domain containing glycosylphosphatidylinositol anchor 1): is active in, IBA; IEA
- CTNNA2 (catenin alpha 2): located in, IDA PMID:1638632; IEA
- GNRH1 (gonadotropin releasing hormone 1): located in, IDA (part of nerve fiber; part of median eminence of neurohypophysis; part of preoptic periventricular nucleus; part of paraventricular nucleus of hypothalamus; part of arcuate nucleus of hypothalamus) PMID:3277716
- PTPRS (protein tyrosine phosphatase, receptor type S): located in, IDA PMID:7600997; IEA
- PNN (pinin, desmosome associated protein): part of, IDA PMID:8922384
- CHRNA7 (cholinergic receptor nicotinic alpha 7 subunit): is active in, IBA | located in, IDA (part of midbrain; part of diencephalic nucleus; part of neuropil) PMID:1578001
- CCK (cholecystokinin): is active in, IBA | located in, ISS
- HSP90AA1 (heat shock protein 90 alpha family class A member 1): located in, IDA (part of retinal ganglion cell) PMID:9786217
- CRABP1 (cellular retinoic acid binding protein 1): located in, IDA (part of retinal ganglion cell) PMID:11335000
- L1CAM (L1 cell adhesion molecule): is active in, IBA | located in, IDA (part of nerve fasciculus) PMID:25183873
- ALCAM (activated leukocyte cell adhesion molecule): located in, IDA PMID:1873027; IDA PMID:22421359; IEA
- NRP1 (neuropilin 1): is active in, IBA | located in, IDA (part of motor neuron; part of ventral root of spinal cord; part of motor neuron; part of spinal cord ventral column) PMID:7601310
- TGFB2 (transforming growth factor beta 2): located in, IEA; ISS
- AGRN (agrin): located in, IDA (part of cell surface; part of retinal ganglion cell) PMID:16364653; IDA PMID:19139104; IDA (part of nerve fiber layer of retina; part of extracellular region; part of vitreous humor; part of extracellular region) PMID:9184982
- GABRD (gamma-aminobutyric acid type A receptor delta subunit): part of, IEA
- BMPR2 (bone morphogenetic protein receptor type 2): is active in, IEA
- NTRK2 (neurotrophic receptor tyrosine kinase 2): is active in, IBA | located in, IEA; ISS
- MTPN (myotrophin): located in, ISS
- CNTN2 (contactin 2): located in, IEA | is active in, IBA
- DTNBP1 (dystrobrevin binding protein 1): located in, ISS
- VIM (vimentin): is active in, IBA | located in, IEA; ISS
- ZFYVE27 (zinc finger FYVE-type containing 27): located in, ISS

Genes annotated directly: located in, IEA (109):
- BIN1 (bridging integrator 1)
- PRKAA2 (protein kinase AMP-activated catalytic subunit alpha 2)
- BCR (BCR activator of RhoGEF and GTPase)
- SPAST (spastin)
- MYCBP2 (MYC binding protein 2, E3 ubiquitin protein ligase)
- MAPK8IP1 (mitogen-activated protein kinase 8 interacting protein 1)
- MACO1 (macoilin 1)
- A0A8V1A7R6
- NF1 (neurofibromin 1)
- NMNAT2 (nicotinamide nucleotide adenylyltransferase 2)
- AQP1 (aquaporin 1)
- WDR47 (WD repeat domain 47)
- EPHB1 (EPH receptor B1)
- CADM1 (cell adhesion molecule 1)
- N4BP3 (NEDD4 binding protein 3)
- MUL1 (mitochondrial E3 ubiquitin protein ligase 1)
- BAG2 (BAG cochaperone 2)
- SCN1B (sodium voltage-gated channel beta subunit 1)
- ZPR1 (ZPR1 zinc finger)
- HOMER1 (homer scaffolding protein 1)
- TMEM230 (transmembrane protein 230)
- MAP3K12 (mitogen-activated protein kinase kinase kinase 12)
- PRSS12 (serine protease 12)
- CLDN11 (claudin 11)
- BCAR1 (BCAR1 scaffold protein, Cas family member)
- NAV2 (neuron navigator 2)
- COBL (cordon-bleu WH2 repeat protein)
- KIF13B (kinesin family member 13B)
- IL1RAPL1 (interleukin 1 receptor accessory protein like 1)
- AP3D1 (adaptor related protein complex 3 delta 1 subunit)
- A0A8V1AAU9
- SNCG (synuclein gamma)
- DST (dystonin)
- DSP (desmoplakin)
- RNF6 (ring finger protein 6)
- INPP5F (inositol polyphosphate-5-phosphatase F)
- GAD2 (glutamate decarboxylase 2)
- IGSF9B (immunoglobulin superfamily member 9B)
- HTR2A (5-hydroxytryptamine receptor 2A)
- LRRTM1 (leucine rich repeat transmembrane neuronal 1)
- EVX1 (even-skipped homeobox 1)
- FGF13 (fibroblast growth factor 13)
- GAP43 (growth associated protein 43)
- MYO6 (myosin VI)
- CYP17A1 (cytochrome P450 family 17 subfamily A member 1)
- TRPV2 (transient receptor potential cation channel subfamily V member 2)
- SLC1A2 (solute carrier family 1 member 2)
- SNAP25 (synaptosome associated protein 25)
- DVL1 (dishevelled segment polarity protein 1)
- LOC121108947 (medium-chain specific acyl-CoA dehydrogenase, mitochondrial)
- JUP (junction plakoglobin)
- SHTN1 (shootin 1)
- RIN3 (Ras and Rab interactor 3)
- ATL1 (atlastin GTPase 1)
- TENM3 (teneurin transmembrane protein 3)
- GPER1 (G protein-coupled estrogen receptor 1)
- FLRT3 (fibronectin leucine rich transmembrane protein 3)
- GHRL (ghrelin/obestatin prepropeptide)
- SLC38A1 (solute carrier family 38 member 1)
- SYAP1 (synapse associated protein 1)
- KIF21B (kinesin family member 21B)
- KCNA1 (potassium voltage-gated channel subfamily A member 1)
- PTPRD (protein tyrosine phosphatase, receptor type D)
- PLXND1 (plexin D1)
- ARL8A (ADP ribosylation factor like GTPase 8A)
- KLHL24 (kelch like family member 24)
- NCAM2 (neural cell adhesion molecule 2)
- SLC38A7 (solute carrier family 38 member 7)
- DRD2 (dopamine receptor D2)
- FKBP15 (FK506 binding protein 15)
- PPFIA2 (PTPRF interacting protein alpha 2)
- GABRG2 (gamma-aminobutyric acid type A receptor gamma2 subunit)
- STX1A (syntaxin 1A)
- IGHMBP2 (immunoglobulin mu binding protein 2)
- MAPK8IP3 (mitogen-activated protein kinase 8 interacting protein 3)
- BACE1 (beta-secretase 1)
- SETX (senataxin)
- CLCN2 (chloride voltage-gated channel 2)
- LRP2 (LDL receptor related protein 2)
- IGSF9 (immunoglobulin superfamily member 9)
- DIP2B (disco interacting protein 2 homolog B)
- UHMK1 (U2AF homology motif kinase 1)
- FXR1 (FMR1 autosomal homolog 1)
- DSCAM (DS cell adhesion molecule)
- MYH10 (myosin, heavy chain 10, non-muscle)
- DHX36 (DEAH-box helicase 36)
- PALM (paralemmin)
- LRRK2 (leucine rich repeat kinase 2)
- FZD3 (frizzled class receptor 3)
- MGLL (monoglyceride lipase)
- PSEN1 (presenilin 1)
- PVALB (parvalbumin)
- DAB2IP (DAB2 interacting protein)
- UNC5C (unc-5 netrin receptor C)
- GRM3 (glutamate metabotropic receptor 3)
- ROBO3 (roundabout guidance receptor 3)
- CD2AP (CD2 associated protein)
- KLHL20 (kelch like family member 20)
- TUBB3 (tubulin, beta 3 class III)
- VSTM5 (V-set and transmembrane domain containing 5)
- KCNAB2 (potassium voltage-gated channel subfamily A regulatory beta subunit 2)
- EPHA4 (EPH receptor A4)
- ELAVL4 (ELAV like RNA binding protein 4)
- STMN2 (stathmin 2)
- PPT1 (palmitoyl-protein thioesterase 1)
- ABR (ABR activator of RhoGEF and GTPase)
- PINK1 (PTEN induced putative kinase 1)
- ATP7A (ATPase, Cu++ transporting, alpha polypeptide)
- KCNA3 (potassium voltage-gated channel subfamily A member 3)

Genes annotated directly: is active in, IBA | located in, IEA (20):
SLC6A1, HCN1, HTT, NEFL, NEFM, ADGRL3, LOC395944, HCN4, SYT4, CD200, NRP2, SPG11, TH, KCNB1, NTRK1, BSN, CCSAP, PALLD, NEFH, MAPT

Genes annotated directly: is active in, IBA (71):
A0A8V0Z6U3, A0A8V1AB59, ACTB, ACTG1, ACTG1L, BOC, BSG, CALCR, CAMK2D, CAMK2G, CD200L, CNTF, CNTN1, CNTN4, CNTN6, COMT, COX16, DCTN1, DSCAML1, FEZ1, FEZ2, HCN2, HCN3, HMCN1, IGF1R,
INSR, INSRR, KIF1A, KIF1B, LOC770026, MAP2, MAP4, MAP6, MAPKAPK3, NEXN, NFASC, NPTN, NRCAM, NTRK3, PCLO, PRPH, PRTG, PTK7, RAB3A, RAP1GAP1, RAP1GAP2, RAP1GAP3, RET, ROBO1, ROBO4,
ROR1, ROR2, SCN11A, SCN1A, SCN3A, SCN4A, SCN5A, SCN8A, SCN9A, SEMA3A, SLC5A7, SLC6A2, SLC8A2, SSNA1L, SYT1, SYT11, SYT13, SYT7, SYT8, THL, UNC80

Genes annotated directly: located in, ISS; IEA (5):
- ALDH1A1 (aldehyde dehydrogenase 1 family member A1)
- ATOH7 (atonal bHLH transcription factor 7)
- CDH2 (cadherin 2)
- EPHA5 (EPH receptor A5)
- OLFM1 (olfactomedin 1)

Further genes annotated to more specific terms (124):
A0A8V0Y343, A0A8V0YM68, A0A8V0YVX2, A0A8V0Z2H4, ABITRAM, ACTR10, ACTR10L, ANK3, AP3B2, AP3M1, AP3M2, AP3S1, APBB1, APP, ARL8B, ARL8BL, ARMC10, BASP1, BLOC1S1, BLOC1S2, BLOC1S5, BLOC1S6, C1QL1, C9orf72, CACNA1B,
CALB1, CBARP, CDH8, CDK5, CDK5R1, CDK5R2, CIB1, CNTNAP1, CNTNAP2, COPA, COPG2, CPLX1, CPLX2, CPLX3, CPLX4, CRHR2, CRTAC1, CTTN, DAGLA, DBN1, DCTN2, DLG1, DLG2, DPYSL3, DYNC1H1,
EEA1, EN2, EPS8, ERMN, EXOC3, EXOC4, EXOC7, EXOC8, FMR1, FRMD7, GDPD5, GPM6A, HIF1A, HSBP1, HSP90AB1, HSPB1, IGF2BP1, INPP5J, KCNAB1, KCNC1, KCNC2, KCNC4, KCNQ3, KIF21A, KIF5B,
LAMP5, LIMK1, LOC107050879, LOC415414, LOC417192, LOC769223, LRIG2, LRRC7, MAP1A, MBP, MGARP, MPP4, MYO10L, MYO9A, MYOC, NAPB, NAV1, NETO1, NFIB, NGFR, NTS, OPHN1, OTX2, PAFAH1B1, PRKCZ,
RAB21, SEPTIN6, SLC18A2, SLC18A3, SLC1A1, SLC4A10, SLC9A6, SLITRK1, SMN, SNCB, SPTAN1, SPTBN1, SYBU, TANC1, TENM2, THY1, TOR1A, TPBG, TPX2, TWF2, UNC13A, WHRN, ZC3H14, ZNF804A
